# infantile cerebellar-retinal degeneration

Organism: Rattus norvegicus
Source: Rat Genome Database disease ontology annotations
Evidence codes: ISO sequence orthology

A neurodegenerative disease that is characterized by onset between ages 2 and 6 months of truncal hypotonia, athetosis, seizures, and ophthalmologic abnormalities, particularly optic atrophy and retinal degeneration.

Genes annotated directly (2):
- Aco2 (aconitase 2): ISO from OMIM; ISO from ClinVar PMID:16199547
- Kremen1 (kringle containing transmembrane protein 1): ISO from ClinVar PMID:25741868

Identifier: DOID:0050883
Synonyms: ICRD
Parent terms: is a autosomal recessive disease; is a optic atrophy; is a retinal degeneration; is a Psychomotor Disorders; is a Athetosis; is a primary cerebellar degeneration
